# PTPN11

Organism: Homo sapiens
Source: Harmonizome dataset DEPOD Substrates of Phosphatases
Set type: phosphatase
Association: substrate-phosphatase associations from curation of literature and protein informatics databases
Measurement: association by data aggregation

protein tyrosine phosphatase, non-receptor type 11. The protein encoded by this gene is a member of the protein tyrosine phosphatase (PTP) family. PTPs are known to be signaling molecules that regulate a variety of cellular processes including cell growth, differentiation, mitotic cycle, and oncogenic transformation. This PTP contains two tandem Src homology-2 domains, which function as phospho-tyrosine binding domains and mediate the interaction of this PTP with its substrates. This PTP is widely expressed in most tissues and plays a regulatory role in various cell signaling events that are important for a diversity of cell functions, such as mitogenic activation, metabolic control, transcription regulation, and cell migration. Mutations in this gene are a cause of Noonan syndrome as well as acute myeloid leukemia. Two transcript variants encoding different isoforms have been found for this gene. [provided by RefSeq, May 2012] (NCBI Entrez Gene Database, 5781)

Genes (21):
SPRY1 PTK2B STAT5A PXN SIRPA ARHGAP5 MPZL1 PDGFRB STAT5B STAT1 MAP3K4 JAK2 EGFR SRC IRS1 SELE GAB2 KDR SPRY2 PAG1 GAB1

Link: http://www.koehn.embl.de/depod/showp.php?gene=PTPN11
